Organism: Homo sapiens
Source: miEAA, GO Annotations indirect mature

microRNAs (40):
hsa-miR-4279 hsa-miR-6727-3p hsa-miR-5190 hsa-miR-6783-3p hsa-miR-155-5p hsa-miR-532-5p hsa-miR-7152-5p hsa-miR-3199 hsa-miR-486-3p hsa-miR-8052 hsa-miR-365a-5p hsa-miR-4643 hsa-miR-4740-3p hsa-miR-4766-5p hsa-miR-642b-3p hsa-let-7i-5p hsa-miR-1343-3p hsa-miR-331-3p hsa-miR-4722-3p hsa-miR-99b-3p hsa-miR-23a-5p hsa-miR-1976 hsa-miR-365b-5p hsa-miR-484 hsa-miR-939-3p
hsa-miR-6742-3p hsa-miR-3074-5p hsa-miR-498-5p hsa-miR-181c-5p hsa-miR-615-3p hsa-miR-203a-3p hsa-miR-23b-5p hsa-miR-642a-3p hsa-miR-6852-5p hsa-miR-6778-3p hsa-miR-6747-3p hsa-miR-503-3p hsa-miR-1468-5p hsa-miR-3182 hsa-miR-124-3p

microRNA set: leukocyte activation involved in immune response (GO:0002366)
